ZFHX3 (zinc finger homeobox 3)
Homo sapiens, ChEA3 tissue library, heart

Content: genes co-expressed with the factor in samples of this tissue

Co-expressed genes (300):
SKOR2, SP8, HS3ST4, STUM, POU3F2, NOVA2, ONECUT2, HOXC12, POU3F3, DCD, ZIC5, PNLIP, RP11-17E4.1, BMP10, TYRO3P, CELA3A, GSG1L, CSH2, CIMAP1A, AC124312.1, AMY2A, CSH1, TSPAN7, RP11-49K24.9, TMPPE,
GULOP, FEZF2, PNLIPRP2, DDX43P1, PGAM1P11, RP11-574F21.3, RP11-748H22.1, BRD7P4, ZNF75BP, RP11-115P21.1, SOX1, TSPYL1, HMGCS2, CLPS, CELA2A, NPAS3, KLF4P1, HIPK1, PSMA6P1, SLC25A6P3, FOXB2, CPA1, CEBPA, ANKRD30BL, ZNF652P1,
RP11-674I16.1, BANF1P1, TCP11L2, RPL7L1P2, PPIHP1, NDUFA3P2, CTRB2, PLIN2, SAMD13, ATP9A, TSPYL5, RP11-430C7.2, RP11-160A9.3, RP11-8L18.3, CCL24, ZZEF1, PLIN4, AC007919.19, FAM120C, RPL7L1P3, RP11-624D20.1, URB1, AC003989.4, PTTG1P1, GNL3L,
HRNR, ZNF460, RP11-89K10.2, LARGE1, EIF4A1P8, GJA6P, MEX3D, IGHV3-33, NOP9, DYNC1H1, CDY4P, CLPB, MARK2P8, MYL6BP1, ATP5MKP1, SLC20A2, H1-2, PCDHGA2, RP11-63K6.1, CH17-224D4.1, RP11-629O1.3, UBA52P8, IGHV1-69-2, RGS9BP, PPP1R26P1,
CIPC, RP11-809N8.6, CTD-2140B24.4, CD163L1, CH17-60O17.5, OR7A19P, RP5-1041C10.3, GP2, HNRNPLP2, CCR7, RP1-168P16.3, SAMD11P1, RP11-177C12.4, PDXK, STAB1, GOLGA3, PNPO, PSMD8P1, XXBAC-BPG246D15.9, U51561.1, SEZ6, USP9YP28, ZFYVE26, STAT3, LMTK2,
NT5C1A, ZNF805, RP1-229K20.5, C11orf42, KLF15, CTC-479C5.11, RP11-123C21.3, INSR, RP11-220I1.4, RELL1, MTOR, RP11-462B18.1, MS4A5, BTBD9, SBF1P1, AC104651.2, IRF8, KLK3, HMGN1P36, TRIM35, PGAM1P6, IGHV1-2, KPNA6, PRPF8, HERC2,
RPL3P6, AC007679.4, C22orf15, CTD-2547E10.3, RP11-11C20.1, GCN1, RP11-250H24.6, MARS2, CCND2, RP11-506H20.2, DNM1P47, DNAH1, ZNF8-ERVK3-1, RP4-809F4.1, ATP6V0E1P1, KLHL36, ARFGEF2, VPS18, CELA3B, TRRAP, STBD1, KARS1P1, PCDHGA3, RP3-522J7.5, TLN1,
PLCG2, ERLN, ETV3, CENPB, NUP210L, DDX3P1, RP11-775J23.2, ERVW-1, ACSL1, RALGAPA2, SMG1P5, AC011330.5, RP11-193I22.2, RP11-241F15.10, H2AC20, ALKBH5, FBXO21, CPT1B, AMFR, RP5-1022E24.6, WDR37, SPTAN1, PLIN1, C20orf144, FAM90A20,
MYO18B, PTGFRN, KLF11, PRMT1P1, FAM197Y7, AC104058.1, TRAV19, RP11-126O22.8, PES1P2, MKRN5P, LONRF2, CYP1A1, SNX19, RPS5P2, TINAG, STYXL2, PHACTR1, RP11-176H8.1, RP11-451H23.1, ZNF324, SMG1P3, EGLN3P1, RP11-12J10.3, FEM1A, AQP3,
RP3-509L4.3, H6PD, SDC4, AHNAK, GTF3C1, RPS3P7, TXNIP, ABHD2, RP11-175B9.2, EXOSC6, AC104651.3, ZNF236, WDR82, GS1-165B14.2, CD5, ODCP, RP11-723O4.6, POMK, AC005943.2, DNAJC16, ZBTB16, RP11-45M22.4, ZNF772, RP1-21O18.3, RP11-41L14.1,
LLNLF-18A12.1, TRAPPC10, AL513412.1, RBSN, RTEL1P1, PPIP5K1, RP11-134E15.1, S1PR2, TRIP12, BORCS5, COX10, AL133244.1, RAD17P2, FOCAD, TECPR2, AC011406.2, SIGLEC1, OLFML2A, RP11-126O22.9, DUTP7, RP11-556O9.4, KBTBD4, CTA-125H2.3, NUDT4B, NUDT4P2,
UBE3B, PPARGC1B, RGPD5, HMGN1P7, GUCD1, EDDM3CP, RP11-989E6.11, NBAS, C1QC, IGF2R, DCUN1D3, ITGAM, ELOA3P, RP11-98J23.1, ATP8A2P2, GPM6A, ALPK3, RNF213, BCL2L13, RP11-325E5.4, PFKFB2, RYKP1, FP325331.1, NRSN1, CSHL1
